Set: mRNA Transcription and Processing
Species: Homo sapiens
Database: Enrichr library Elsevier Pathway Collection
Set type: genes taking part in a curated pathway
Resource: http://www.transgene.ru/disease-pathways/

Genes (13):
- CDK7 (cyclin dependent kinase 7)
- CPSF4 (cleavage and polyadenylation specific factor 4)
- CPSF6 (cleavage and polyadenylation specific factor 6)
- CSTF2 (cleavage stimulation factor subunit 2)
- DDX39B (DExD-box helicase 39B)
- GTF2A1 (general transcription factor IIA subunit 1)
- GTF2B (general transcription factor IIB)
- NSMF (NMDA receptor synaptonuclear signaling and neuronal migration factor)
- PABPN1 (poly(A) binding protein nuclear 1)
- TBP (TATA-box binding protein)
- TCEA1 (transcription elongation factor A1)
- U2AF1 (U2 small nuclear RNA auxiliary factor 1)
- U2AF2 (U2 small nuclear RNA auxiliary factor 2)
